Organism: Homo sapiens
Source: Harmonizome dataset HMDB Metabolites of Enzymes
Set type: metabolite
Association: protein-metabolite associations by manual literature curation
Measurement: association by literature curation

Genes (1074):
ACVR1, ADAMTS13, ADCY1, ADCY10, ADCY2, ADCY3, ADCY4, ADCY5, ADCY6, ADCY7, ADCY8, ADCY9, ADGRL1, ADGRL2, ADRA1A, ADRA1B, ADRA1D, AGTR1, AGXT, AHSG, AKAP13, AKAP7, ALOX5, AMBP, AMY1A,
AMY2A, AMY2B, ANKH, ANKS1B, ANO1, ANO10, ANO2, ANO3, ANO4, ANO5, ANO6, ANO7, ANO8, ANO9, ANTXR1, ANTXR2, ANXA1, ANXA11, ANXA13, ANXA2, ANXA2P2, ANXA3, ANXA4, ANXA5, ANXA6,
ANXA7, ANXA8, ANXA8L1, AOC2, AOC3, APCS, ARHGAP32, ARSB, ARSD, ARSF, ARSG, ARSH, ARSI, ARSJ, ARSK, ARSL, ASGR1, ASGR2, ATP2A1, ATP2A2, ATP2A3, ATP2B1, ATP2B2, ATP2B3, ATP2B4,
ATP2C1, ATP2C2, ATP6V0A4, ATP6V1B1, ATRX, AVPR1A, AVPR1B, B4GALT6, BDKRB2, BEST1, BEST2, BEST3, BEST4, BGLAP, BHLHA15, BMP1, BMP7, BMP8A, BMP8B, BNIP3, BRS3, BSPRY, BST1, C1QA, C1QB,
C1QC, C1R, C1S, C5AR1, CABIN1, CABYR, CACHD1, CACNA1A, CACNA1B, CACNA1C, CACNA1D, CACNA1E, CACNA1F, CACNA1G, CACNA1H, CACNA1I, CACNA1S, CACNA2D1, CACNA2D2, CACNA2D3, CACNA2D4, CACNB1, CACNB2, CACNB3, CACNB4,
CACNG1, CACNG2, CACNG3, CACNG4, CACNG5, CACNG6, CACNG7, CACNG8, CACYBP, CADM3, CADM4, CADPS, CADPS2, CALB1, CALB2, CALCA, CALCOCO1, CALD1, CALM1, CALML3, CALML5, CALR, CALR3, CALU, CALY,
CAMK1, CAMK1D, CAMK1G, CAMK2B, CAMK2D, CAMK4, CAMKK1, CAMKK2, CAMKV, CAMLG, CANT1, CANX, CAPG, CAPN1, CAPN10, CAPN11, CAPN12, CAPN13, CAPN14, CAPN2, CAPN3, CAPN7, CAPN8, CAPN9, CAPNS1,
CAPNS2, CAPS, CASQ1, CASQ2, CASR, CAST, CATSPER1, CATSPER2, CATSPER3, CATSPER4, CAVIN2, CBL, CBLB, CBLC, CC2D1A, CCKAR, CCKBR, CCL16, CCL28, CCR1, CCR10, CCR2, CCR3, CCR4, CCR5,
CCR6, CCR9, CD101, CD163, CD207, CD209, CD300LG, CDC14A, CDC14B, CDH1, CDH10, CDH11, CDH12, CDH13, CDH15, CDH16, CDH17, CDH18, CDH19, CDH2, CDH20, CDH22, CDH23, CDH24, CDH26,
CDH3, CDH4, CDH5, CDH6, CDH7, CDH8, CDH9, CDHR1, CDHR3, CDHR4, CDHR5, CDKN3, CEACAM3, CELA1, CERK, CETN1, CETN2, CHERP, CHGA, CHRNA10, CHRNA9, CILP, CISD2, CLCA2, CLCA4,
CLDN1, CLDN10, CLDN11, CLDN12, CLDN14, CLDN15, CLDN16, CLDN17, CLDN18, CLDN19, CLDN2, CLDN20, CLDN22, CLDN23, CLDN24, CLDN3, CLDN9, CLEC10A, CLEC4A, CLEC4C, CLEC4M, CLEC5A, CLGN, CLNK, CLSTN1,
CLSTN2, CLSTN3, CLTC, CLTCL1, CNGA3, CNGA4, CNGB3, CNRIP1, COL1A1, COL1A2, COLEC12, COMP, COTL1, CPNE1, CPNE3, CPNE4, CPNE5, CPNE6, CPNE7, CPNE8, CPNE9, CRISP2, CRNN, CRP, CRTC1,
CRTC2, CSN1S1, CTDP1, CTDSP1, CUBN, CXCL11, CXCL13, CXCL16, CXCR1, CXCR2, CXCR4, CYP24A1, CYP27B1, CYP2R1, CYSLTR1, CYSLTR2, DAGLA, DAGLB, DAPK1, DAPK2, DCHS1, DCHS2, DCLK1, DCX, DGKA,
DMBT1, DMP1, DNAJC5, DNASE1, DNASE1L3, DOC2A, DOC2B, DSC1, DSC2, DSC3, DSG1, DSG2, DSG3, DSG4, DSPP, DUOX1, DUOX2, DUSP1, DUSP10, DUSP12, DUSP13B, DUSP14, DUSP15, DUSP16, DUSP18,
DUSP19, DUSP2, DUSP21, DUSP3, DUSP4, DUSP5, DUSP6, DUSP7, DUSP8, EBP, EDF1, EDNRA, EDNRB, EEF2K, EFHC1, EGF, ELN, ENKUR, ENO2, ENPEP, ENTPD1, ENTPD2, ENTPD3, ENTPD4, ENTPD5,
ENTPD6, ENTPD7, ENTPD8, EPM2A, EPX, ERP44, ESYT1, ESYT2, ESYT3, EWSR1, F10, F13A1, F5, F7, F8, F9, FAH, FAHD1, FAHD2A, FAHD2B, FAM20C, FBLN2, FBN1, FBN2, FBN3,
FBXO43, FCN2, FFAR1, FFAR2, FFAR3, FGF23, FHIT, FKBP1A, FKBP7, FKBP8, FLVCR2, FPR1, FPR2, FPR3, FRAS1, FREM1, FREM2, FREM3, FSCB, FURIN, FXYD2, FYN, FZD1, FZD10, FZD2,
FZD3, FZD4, FZD5, FZD6, FZD7, FZD8, FZD9, GABBR1, GABBR2, GALNS, GALNT1, GALNT10, GALNT11, GALNT12, GALNT13, GALNT14, GALNT15, GALNT16, GALNT17, GALNT18, GALNT2, GALNT3, GALNT4, GALNT5, GALNT6,
GALNT7, GALNT8, GALNT9, GALNTL5, GALNTL6, GAS6, GCA, GCFC2, GCGR, GGCX, GNAT3, GNPDA1, GNRHR, GNRHR2, GNS, GPD2, GPR6, GPRC6A, GRHPR, GRIA2, GRIK2, GRIN1, GRIN2A, GRIN2B, GRIN2C,
GRIN2D, GRIN3A, GRIN3B, GRM1, GRM5, GRPR, GSN, GUCA1A, GUCA1B, GUCA1C, GUCY2D, GUCY2F, H2AC1, H2AC11, H2AC12, H2AC14, H2AC18, H2AC20, H2AC21, H2AC25, H2AC4, H2AC6, H2AC7, HCST, HOMER1,
HOMER2, HOMER3, HPCA, HPCAL1, HPCAL4, HPSE, HRC, HRH3, HSPG2, HTR2A, HTR2B, HTR2C, IBTK, IDS, IGSF5, INPP5A, INPP5B, INVS, IRAG1, ITGB1BP2, ITGB7, ITLN1, ITPKA, ITPKB, ITPKC,
ITPR1, ITPR2, ITPR3, JSRP1, KCNIP1, KCNIP2, KCNIP3, KCNIP4, KCNMA1, KCNMB1, KCNMB2, KCNMB3, KCNMB4, KCNN1, KCNN2, KCNN3, KCNN4, KCNT1, KCNT2, KCNU1, KISS1R, KL, KPRP, LAIR1, LAT,
LCE2A, LCE2B, LCE2C, LCE2D, LILRB1, LILRB2, LILRB4, LIME1, LIN7A, LIN7B, LIN7C, LLGL2, LMAN2, LPAR4, LPCAT1, LPO, LRP1, LRP2, LRP5, LTB4R, LTB4R2, MAN1A1, MAN1A2, MAN1B1, MAN1C1,
MAPK8IP1, MAPKAPK5, MASP2, MBL2, MBTPS1, MCAM, MCFD2, MCTP1, MCTP2, MDP1, MFAP4, MICU2, MICU3, MIPEP, MMP1, MMP10, MMP11, MMP12, MMP13, MMP14, MMP15, MMP16, MMP17, MMP19, MMP2,
MMP20, MMP21, MMP24, MMP25, MMP26, MMP27, MMP28, MMP3, MMP7, MMP8, MMP9, MPIG6B, MPO, MRC2, MRGPRX1, MYL1, MYL10, MYL11, MYL12A, MYL12B, MYL2, MYL3, MYL4, MYL5, MYL6,
MYL6B, MYL7, MYL9, MYLK, MYLK2, MYLK3, MYO6, MYO9B, NALCN, NANP, NCALD, NCS1, NDRG1, NEDD9, NFATC1, NFATC2, NFATC3, NFATC4, NOS1, NOS2, NOS3, NOTCH1, NOX5, NPFFR1, NPFFR2,
NPTX1, NPTX2, NPTXR, NRGN, NTSR1, NTSR2, NUCB1, NUCB2, OGT, OPRD1, OPRK1, OPRM1, OTOP1, OXTR, P2RX1, P2RY1, P2RY11, P2RY2, P2RY4, P2RY6, PADI1, PADI2, PADI3, PADI4, PADI6,
PAFAH1B1, PCDH10, PCDH11X, PCDH11Y, PCDH12, PCDH15, PCDH17, PCDH18, PCDH19, PCDH20, PCDH8, PCDH9, PCDHA1, PCDHA10, PCDHA11, PCDHA12, PCDHA13, PCDHA2, PCDHA3, PCDHA4, PCDHA5, PCDHA6, PCDHA7, PCDHA8, PCDHA9,
PCDHAC1, PCDHAC2, PCDHB1, PCDHB10, PCDHB11, PCDHB12, PCDHB13, PCDHB14, PCDHB15, PCDHB16, PCDHB18P, PCDHB2, PCDHB3, PCDHB4, PCDHB5, PCDHB6, PCDHB7, PCDHB8, PCDHB9, PCDHGA1, PCDHGA10, PCDHGA11, PCDHGA12, PCDHGA2, PCDHGA3,
PCDHGA4, PCDHGA5, PCDHGA6, PCDHGA7, PCDHGA8, PCDHGA9, PCDHGB1, PCDHGB2, PCDHGB3, PCDHGB4, PCDHGB5, PCDHGB6, PCDHGB7, PCDHGC3, PCDHGC4, PCDHGC5, PCLO, PCSK1, PCSK6, PCSK7, PCSK9, PDCD6, PDCD6IP, PEA15, PGS1,
PHKA1, PHKA2, PHLPP1, PHLPP2, PIK3C2A, PIK3C2B, PITPNM1, PITPNM2, PITPNM3, PKD1, PKD2, PKD2L1, PLA2G10, PLA2G12A, PLA2G12B, PLA2G15, PLA2G1B, PLA2G2A, PLA2G2C, PLA2G2D, PLA2G2E, PLA2G2F, PLA2G3, PLA2G4A, PLA2G4B,
PLA2G4C, PLA2G4D, PLA2G4E, PLA2G4F, PLA2G5, PLA2G6, PLB1, PLCB1, PLCB2, PLCB3, PLCB4, PLCD1, PLCD3, PLCD4, PLCE1, PLCG1, PLCG2, PLCH1, PLCH2, PLCZ1, PLK3, PLN, PLS1, PLSCR1, PLSCR2,
PLSCR3, PLSCR4, PNCK, PNPLA8, POMT1, POMT2, POSTN, PPEF1, PPEF2, PPFIBP1, PPM1A, PPM1B, PPM1D, PPM1E, PPM1F, PPM1G, PPM1M, PPP1CA, PPP1CB, PPP1CC, PPP1R1A, PPP2CA, PPP2CB, PPP2R3B, PPP3CA,
PPP3CB, PPP3CC, PPP3R1, PPP3R2, PPP4C, PPP5C, PPP6C, PRDX2, PRF1, PRG2, PRH1, PRKAA1, PRKAA2, PRKCA, PRKCB, PRKCD, PRKCE, PRKCG, PRKCH, PRKCI, PRKCQ, PRKCZ, PRKD1, PRKD2, PRKD3,
PRKN, PROC, PROKR1, PROKR2, PRSS1, PRSS2, PRSS3, PSEN1, PTAFR, PTGDR, PTGER1, PTGER3, PTGFR, PTH, PTH1R, PTH2, PTHLH, PTK2B, PTP4A3, PTX4, PVALB, PXDN, PXDNL, QRFPR, RASA4,
RASGRF2, RASGRP1, RASGRP2, RCAN1, RCN1, RCN2, RCVRN, REG1A, REG1B, REM1, RGN, RIMS1, RPTN, RYR1, RYR2, RYR3, S100A1, S100A10, S100A11, S100A2, S100A3, S100A4, S100A8, S100A9, S100B,
S100P, S100Z, SAG, SCG2, SCRN1, SDF4, SEC31A, SELPLG, SERPINA10, SET, SFTPA1, SFTPA2, SGSH, SIGMAR1, SLC12A3, SLC22A6, SLC24A1, SLC24A2, SLC24A3, SLC24A4, SLC24A5, SLC25A12, SLC25A13, SLC25A23, SLC25A24,
SLC25A25, SLC34A2, SLC34A3, SLC3A2, SLC6A20, SLC7A5, SLC8A1, SLC8A2, SLC8A3, SLC8B1, SLC9A6, SLN, SNAPIN, SNCG, SNTA1, SNTB1, SNTB2, SPARC, SPOCK2, SPTAN1, SPTBN1, SRCIN1, SRI, SRL, SSR1,
SSR2, SSR3, SSR4, SSTR2, STATH, STC2, STIM1, STK38, STK38L, STRN3, STRN4, STS, STXBP5, SULF1, SULF2, SV2A, SV2B, SV2C, SYK, SYN3, SYP, SYT1, SYT10, SYT11, SYT13,
SYT2, SYT3, SYT4, SYT5, SYT6, SYT7, SYT9, SYTL3, TACR1, TACR2, TACR3, TAGLN, TAS2R10, TAS2R16, TAS2R3, TAS2R4, TAS2R40, TAS2R7, TAS2R9, TBXA2R, TCHH, TESC, TFF1, TGFBI, TGM1,
TGM2, TGM3, TGM4, TGM5, TGM6, TGM7, TKT, TKTL1, TKTL2, TMEM37, TMEM38A, TMEM38B, TNFRSF11B, TNNC1, TNNC2, TNNI1, TNNI2, TNNI3, TNNT1, TNNT2, TNNT3, TNR, TOP1MT, TOR2A, TPCN1,
TPCN2, TPM1, TPM2, TPM3, TPM4, TPO, TPT1, TRHR, TRPC1, TRPC3, TRPC4, TRPC5, TRPC6, TRPC7, TRPM1, TRPM2, TRPM3, TRPM4, TRPM7, TRPM8, TRPV1, TRPV2, TRPV3, TRPV4, TRPV5,
TRPV6, TTBK1, TUBB, TUBB3, TUBB4B, TUBB6, TXLNA, UBLCP1, UBXN4, UGGT1, UGGT2, ULBP1, ULBP2, ULBP3, UNC13A, UNC13B, UNC13C, UTS2R, VAMP4, VAMP7, VDR, VIL1, VSNL1, XCR1

Set: Calcium
Link: http://www.hmdb.ca/metabolites/HMDB00464
